microRNA set: RTEL1
Species: Homo sapiens
Database: miEAA, NPInter precursor

microRNAs (5):
- hsa-mir-107
- hsa-mir-148a
- hsa-mir-148b
- hsa-mir-150
- hsa-mir-320a
